PMC3787652 F2
Homo sapiens, Enrichr library PFOCR Pathways 2023

Study: PMC3787652
Set type: genes read from a pathway figure of a published paper
Resource: https://pfocr.wikipathways.org/

Genes (21):
- FOXP3 (forkhead box P3)
- GATA3 (GATA binding protein 3)
- STAT6 (signal transducer and activator of transcription 6)
- STAT1 (signal transducer and activator of transcription 1)
- TRF
- IL22 (interleukin 22)
- AHR (aryl hydrocarbon receptor)
- IL17RA (interleukin 17 receptor A)
- CCR6 (C-C motif chemokine receptor 6)
- IL22B
- TF (transferrin)
- CD4 (CD4 molecule)
- CXCR5 (C-X-C motif chemokine receptor 5)
- ICOS (inducible T cell costimulator)
- STAT4 (signal transducer and activator of transcription 4)
- STAT3 (signal transducer and activator of transcription 3)
- RORA (RAR related orphan receptor A)
- CCR4 (C-C motif chemokine receptor 4)
- IRF4 (interferon regulatory factor 4)
- IL21 (interleukin 21)
- IL27 (interleukin 27)
